fibroblast growth factor receptor activity
Danio rerio, Gene Ontology annotations

Combining with a fibroblast growth factor receptor ligand and transmitting the signal across the plasma membrane to initiate a change in cell activity.

Identifier: GO:0005007
Synonyms: FGF receptor activity; FGF-activated receptor activity; FGFR; fibroblast growth factor-activated receptor activity
Parent terms: is a transmembrane receptor protein tyrosine kinase activity
Aspect: molecular function
Evidence codes: IBA biological aspect of ancestor; IDA direct assay; IEA electronic annotation; ISS sequence or structural similarity; TAS traceable author statement

Genes annotated directly (5):
- fgfr3 (fibroblast growth factor receptor 3): enables, IEA; IBA
- fgfr2 (fibroblast growth factor receptor 2): enables, IEA; IBA
- fgfr1b (fibroblast growth factor receptor 1b): enables, IEA; IBA
- fgfr4 (fibroblast growth factor receptor 4): enables, TAS (part of fibroblast growth factor receptor signaling pathway; occurs in somite) PMID:25428693; IBA; ISS PMID:8589434
- fgfr1a (fibroblast growth factor receptor 1a): enables, IDA PMID:15221377; IEA; IBA
